Organism: Arabidopsis thaliana
Source: AGRIS AtRegNet (part 1 of 3)

DAP-seq targets, PMID 27203113 (5946):
RHA1A, AT4G34170, BLH8, AT4G12790, IRT2, HSF1, AT5G64552, AT4G10270, AT4G00755, AT2G41178, AT1G02405, AT1G75770, AT5G09390, AT5G11325, AT1G03220, CIPK5, AT5G51910, AT1G19530, AT1G61740, WES1, WRKY45, AT3G21290, MYB39, AT3G06570, AT2G16990,
AT2G26511, AT5G33330, AT1G55380, AT1G30150, BBX18, CDT1, AT5G20790, SERPIN1, AT1G19060, TPPE, PSY1, MSH7, AT5G03100, AT4G36052, AT1G42500, AT4G02090, TPK4, AAO2, UXS1, AT5G44575, AT5G06560, AT1G21590, AT1G53785, UGT76E1, AT1G76880,
SUE4, AT3G57750, ATPD, AT3G19500, ARI5, AT4G05040, AT1G10865, AT4G09470, AT3G57020, AT1G68570, EMB3120, GYRA, AT1G23074, AT4G11440, AT3G58795, GH3.1, CYP84A4, AT2G04100, UNE7, AT3G06160, GSTF10, AT2G26200, TRY, AT5G39000, AT1G70390,
AT1G78410, Cand3, RLK1, AT4G29240, AT2G25210, AT3G30380, AT5G13030, NANA, AT3G10439, AT5G60070, BGLU47, AT1G16916, CSLG1, GAF1, UGP1, GAD4, AT5G22080, AT4G25835, E2F3, AT1G78070, GSTU20, iqd2, AT5G41270, AT4G39760, RAP2.12,
YUC8, AT4G17100, BBX15, AT4G11300, AT4G10650, RPS2, CRK7, AT2G43700, AT2G38710, AT5G39600, GTE6, JAG, STP12, AT3G54390, AT1G31319, CKS, AT4G16024, AT1G66820, AT2G22340, AT3G59580, AT1G79420, AT2G28780, AT3G05130, CYP86A2, PDCB4,
AT1G12250, TSL, SUS3, AT1G50880, ACS5, HIT3, AT2G28720, AT1G32928, AGF1, ALL1, ABI2, AT2G04810, AT1G11090, AT4G03965, AT5G44400, IQD23, AT5G28300, ABCB7, AT3G14890, TTN5, GNC, AT5G65205, DEG1, RABA5b, HEC3,
AT5G04680, EMB2421, AT5G55580, GAMMA-VPE, ATG8G, AT1G12570, VFB3, NAC069, CYP71B10, NAC2, AT2G33855, BKI1, AN, UGT87A2, AT3G43250, AT3G55720, AT5G38550, CYP706A1, EXPA10, AT3G61020, AT3G62560, SAM-2, AT2G19806, UNE9, CLC-C,
LOG6, AT3G48450, TLP9, AT1G50450, AT1G29980, AT2G45610, NTL9, PTR1, AT1G06000, AT5G65650, ERD1, ATR2, AT5G23950, AT3G28310, AT3G26770, AZG1, AT5G52780, AT5G65850, SWI3B, AT5G11350, BPC5, AT2G42220, AT3G44325, AT3G44955, AT2G16010,
AT3G19274, AT2G37950, ARV1, AT2G26730, ARLA1C, AT3G13820, AT3G06310, AT1G45230, AT1G60230, AT1G01310, AT4G17760, AT5G50170, TIL, AT3G14970, AT1G52270, AT5G44230, AT3G09915, EDL3, SRP3, AT1G61760, AT4G30250, AT2G46520, AT1G44810, AT3G60420, AT1G30300,
AT1G08890, PBC2, ZIP1, AT5G49110, AT4G22090, AT4G03816, AT2G41380, AT4G23432, AT4G05586, AT5G11070, AT3G47680, UCC3, SHV2, AT2G30300, AT3G01705, AT3G15470, AT1G28680, PAA1, ADK1, AT1G69760, AT3G29725, AT2G03100, AT3G17080, AtS40-3, AT1G29670,
HDA05, AT3G17675, TLP2, emb2742, AT3G12000, AT3G19520, QUA3, RABH1a, RACK1C_AT, AT3G10430, pPLAIIIbeta, SDS, AT3G19120, SIB1, CLC2, AT3G09430, AT1G15670, PCR1, AT5G45220, AT1G70250, AT5G37790, AT5G23170, AT1G21540, KIN2, GAUT11,
AT1G27880, AT5G15400, NBP35, AT1G55450, AT3G50370, AT3G50430, EMB3135, AGP41, AT5G46900, AT5G40316, AT4G04407, AT3G49230, CUL4, AT3G18777, NAC3, AT3G09830, AT1G75810, IMPA-1, AT4G16060, AT1G72120, AT3G18145, AT4G29030, TBL28, ABCG11, mSFC1,
AT5G19740, AT4G07520, AT1G80060, LPLAT1, TBL16, AT5G02970, AT2G29670, DMR6, AT1G14650, COBL11, AT2G33847, AT1G48090, AT5G35732, ABCC13, AT2G42485, STN8, AT5G25750, AT1G77550, SPL12, MGT10, RBCS3B, AT1G55152, scpl23, AT2G44360, AT3G51750,
TEM1, AT5G19500, CAK4, BZIP34, AT1G11940, MOS2, AT3G45390, AT1G10090, AT5G54661, AT1G77730, AT3G07310, HAG1, AT4G32080, HERK1, AT3G12880, AT4G13600, AT3G57420, CYP707A1, AT5G15060, AT1G76170, AT3G19100, AT4G15765, TT4, COR15A, TFL2,
AT3G25640, AT3G24518, XTH30, AT3G24600, AT5G48020, AT3G01472, XRCC3, AT3G54290, AT2G05790, AT3G05685, ckl4, APT4, AT3G19920, AT5G56865, AT3G23450, RIC3, AT5G60580, AT5G63370, CDA1, MKK9, DHS1, TBL5, AT4G13220, GLR1.1, AT1G52415,
AT1G06720, AT3G27130, SK1, OFP13, AT5G15500, AT5G64550, LAX1, AT5G04960, IDD4, PLP5, AT4G03460, RS31a, AT3G52360, SNF7.1, AT3G51500, LTA3, AT4G24170, DCP5, AT5G63170, AT2G14430, AT3G58640, AT1G49150, HSP70, AT5G55670, AT2G23672,
AT1G02110, CPSF30, emb2458, AT4G15475, PARVUS, AT5G62770, AT5G09820, AT2G41160, ATL5, IAA30, AT1G16858, AT5G39020, CSI1, AT3G51190, AT1G21530, BPA1, FKD1, COR413IM1, SLAH2, VPS2.1, AT2G36970, AT5G35970, AT2G35460, AT2G01640, AT2G43550,
AT1G13610, AT5G54206, AT5G10130, AT1G02700, AT4G03823, CYP81D1, PAP23, AT1G77940, AT5G16160, HAL3A, AT5G09800, AT3G53950, AT1G06650, SMT2, AT4G12410, TOPII, emb1381, WAVH2, AT1G34040, MAPR4, MOR1, CIP7, AT1G71350, AT1G11730, AT1G09320,
PLDP2, AT5G26890, LAC10, AT1G31850, AT1G63720, RAV1, CYP71A16, AT5G02160, AT5G05230, AT5G08540, RLP32, RSH4, SCL3, HB-2, AT4G08093, AT5G64430, AT4G15770, AT3G23860, AT3G22415, AT1G68330, AT3G19550, AT3G27400, PDE331, AT1G62330, AT1G73920,
AT2G25625, AT1G15230, AT3G25240, AT3G05610, AT5G50150, AT2G30560, AT4G29850, AT5G56590, AT3G48120, GPX6, NST1, AT2G43150, AT1G15840, AT1G12500, AT1G33030, AT3G46570, AT5G10750, AT2G39975, CHR1, AT2G36695, AILP1, HP6, AT3G04840, ERF38, AT3G08680,
AT5G44060, AT5G62580, ERF13, DFB, PDV1, AT5G37476, AT1G29470, AT3G19660, AT3G20790, AT4G24970, AT5G28295, AT2G32415, AT4G16563, EXPB1, AT4G37895, AT4G13110, AT1G30870, AT5G01280, AT3G06590, AT2G43090, TET3, AT5G39535, AT3G32425, FBH3, GAE5,
LTP5, PLDBETA1, AT5G53500, AT3G41761, ATG18C, AT3G14220, HVA22A, AT1G67950, GAMT1, AT5G48770, MYB51, BSK9, AT2G12630, RSZ22, RR1, AT2G34810, ABCD2, AT3G04890, AT1G26771, AT3G51930, MAMI, AT3G02280, AGL24, AT5G52430, NUDT2,
EMB3143, ATS3, AT5G67455, LYK3, AT3G59830, WOX1, AT5G35230, CAM5, AT1G24210, AT2G28790, AT2G28120, AT5G54855, AT1G71865, AGY1, AT5G41130, STY2, AT2G07746, AT5G02450, AT2G24420, GRP16, FLA1, SOL1, AT3G19200, EDA36, XRN3,
AT2G20790, AT5G01980, AT4G28330, AT1G36105, AT3G43420, AT5G64730, AT1G05790, AT2G29654, CYP81D2, SVL5, AT1G08910, AT1G04560, AT4G16490, PAO1, AT5G18710, AT2G19150, TGA1, AT4G00872, AT5G23680, SEC8, AT5G51800, AT4G29905, ATK3, AT1G02060, PSAT1,
AT1G35700, XERICO, WRKY18, AT1G02870, tny, AT1G29290, AT1G28570, AT1G21560, AT5G64480, PIP5K2, ABI3, FRD3, BCA4, CESA2, GLY3, HCF107, WNK1, AT1G77600, AT2G02148, AT2G21130, MAP70-1, AT5G66220, SUC1, AT3G19680, AT3G24927,
PS1, AT5G14090, AT2G42660, AT4G12450, DIM1A, TAF15b, AT4G28550, AT2G48020, AT5G49350, AT5G12950, AT3G61550, AT4G01810, AT2G19840, DXPS1, AT1G58590, AT4G22620, AT4G28800, CDKD1;3, AT4G02040, AT3G58140, AT5G58900, AT2G03540, AT1G08800, AT5G18140, AT3G46385,
CLC-F, AT5G41470, AT4G07931, AT2G45460, AT2G05812, AT5G33280, YAB3, FBH1, SBT1.3, AT1G65240, AT1G68390, AT3G59850, AT2G43465, ENODL1, AT4G33150, HTA12, NF-YC7, AT5G04235, LRP1, AT4G01410, PHOT1, MKS1, GLK2, AT5G65860, GDU3,
POM1, AT3G51660, SGP2, ANNAT1, E13L3, AT3G63340, AT2G23067, AT5G13240, XXT3, AtCDC48B, AT3G49630, AT3G50790, VPS11, AT4G25300, AT3G57630, GATA14, AT5G41450, ARF2, CYP71B21, AT1G54740, AT1G18280, CNX5, AT3G13229, MYB61, RABH1d,
UGT71B6, GRXS13, CYP71B25, AT3G43580, UCNL, AT1G77340, SUVH7, AT4G14100, AT5G63190, OS9, WRKY30, AT2G43235, LAC8, AT1G56540, AT1G27050, AT1G09483, ERD5, TET14, AT3G15640, AT2G46535, AT5G22970, AT2G17860, AT5G02021, SEOa, PGA4,
AT1G15825, IQD24, NRPB7, AT3G29644, AT1G54290, AT3G50210, AT4G13730, RLM3, AT1G32740, AT1G64620, ZIP11, AGL20, AT3G26612, PMR6, AT1G68040, MSS3, AT1G09520, AT5G43030, AT1G74240, VIP2, AT4G40065, AT3G43220, AT4G19760, AHL20, RFC3,
VHA-A1, LUP1, AT1G03350, RCAR1, ABCG27, AT5G07960, AT2G38920, MMH-1, AT3G13228, AT5G19840, SHN2, SAUR21, EXPA6, QWRF2, LTA2, UGD3, RSW3, MSL5, RBL3, AT3G05990, AT3G14431, AT1G53610, AT3G12900, AT5G09210, HA2,
AT4G33110, SS2, AT2G41750, AT5G55570, AT2G25185, AT2G29620, AT1G16510, AT2G25650, AT2G35640, GLX2-1, AT2G34540, LCR67, AT5G37145, HB24, AT1G58643, AT1G68680, AT3G47370, AT1G76670, AT3G59570, NF-YB8, FRS8, AT4G37295, ARA4, AUG1, AT3G17130,
NGA2, AT5G38310, AT5G34871, AT1G63730, FIP1, ATS1, ATL43, AOX2, ANT1, AT2G19180, AT5G16200, AT4G39050, AT5G44410, AT3G49410, CYCB2;3, GIP1, AT3G19880, AT5G26790, TPR2, TBL38, AT2G43850, AT5G14690, AT3G32914, TPPG, AT5G41940,
AT2G31390, AT1G26850, ETC1, CXE12, LEA4-5, AT2G37200, AT3G17712, HDG11, CRCK3, AT4G17453, AT3G03440, CRK19, AT1G14940, AT5G35170, CRD1, GH9A4, AT1G54095, AT5G17340, DIS2, HB-8, GPAT6, AT3G60110, AT4G01505, AT2G17300, AT2G01610,
AT4G08867, AT1G21470, AT2G34820, ATK2, AT5G01160, AT1G26200, BGLU29, AT1G45760, AT5G02690, SULTR3;4, AT1G76140, AGO5, AT3G20390, MAM1, CXIP1, AT1G33670, ESL1, TET13, AT1G51380, AT1G72110, AT4G11745, AT5G65170, AT2G29210, AT4G16680, AT3G13700,
AT1G08530, IMS2, AT1G77855, MYB34, AT3G15710, OFP4, AT5G56100, AT1G77800, AT1G53340, AT1G18490, AT3G29773, BEL10, HAM2, AT5G21910, AT1G65385, AT4G25585, ETFBETA, AT4G14280, VPS24.2, AT5G57123, ADT6, AT5G16235, MYB33, AT1G75370, AT5G65615,
AT2G32150, SFGH, AT1G75890, AT5G05330, AT1G32172, ABI1, AT5G37480, AT4G20080, ASPGB1, AT2G15860, AT1G80170, PUB19, LRL1, PG1, RABA1g, MUM4, AT2G23690, AT3G28160, 3xHMG-box1, TRP1, AT2G34910, AT3G16750, AT3G44840, CYP707A2, ArRABA1h,
AT4G34180, AT5G04550, AT2G37980, bHLH38, MYB65, HTA9, CRK23, UVR8, AT5G51770, PAPS3, AT1G03370, AT5G34790, ACR7, AT3G48600, AT5G38750, AT4G30830, dNK, AT2G47970, NOA1, WAKL3, AT1G78820, AT1G58007, ARR3, AT2G33705, MEE31,
AT3G61690, AT5G61390, CYP71B31, HA3, AT5G50450, AT1G57650, NRT2.5, AT5G18430, AT5G07980, SHH2, AT5G38300, AT5G60978, AT3G52240, BBX30, AT5G17720, AT2G44130, AT4G33660, PIRL1, AT1G42130, OPS, AT3G27416, AT5G52540, EXPA21, UGT85A4, AT4G27720,
COL9, TPS10, AT5G16740, CCR4, PP2-B11, DOF1, PLP8, AT1G32470, AT1G53640, AT5G04690, AT3G11590, AT5G10990, AT2G41225, AT3G09490, AT5G51420, ELO3, AT1G64870, AT3G51370, AT1G58248, AT3G27250, NAS2, GONST2, MYB100, AT5G36210, MIND,
XTH20, AT2G20724, At17.1, SIP2, AT3G27770, AT4G12360, AT2G35765, AT4G04480, AT5G62865, ATK1, AT1G64405, SBT3.3, AT2G41440, LGT8, AT1G62500, AT2G34140, AT1G29160, AT4G14615, PLAT2, AT2G31345, AT1G68905, AT1G12000, CRK32, AT5G13590, AT5G56880,
AT4G00955, AT5G07572, AT5G02710, AT1G19470, AT4G34960, AT4G36032, AT1G03740, AT3G26700, NAGS1, AT1G07728, RWA2, AT1G19290, AT2G43580, AT1G53070, ABCA8, NAC027, AT1G08180, AT3G48030, AT1G77122, CSP3, AT4G39745, AT2G01970, EMB2756, ATPMEPCRD, PIN1,
AT3G05905, AT2G17350, PMEPCRF, AT3G07930, AT4G36150, AT5G67290, GRF3, AT1G80960, AT3G01860, RECQL2, AT1G15030, QWRF8, AT2G22900, AT3G04900, AT5G56240, AT3G13672, SYD, AT4G26055, AT3G62200, AT1G31310, AT4G08960, CYP76C4, AT3G48860, AT1G05577, AT2G30320,
AGP26, AT1G14890, AT1G25682, AT2G28450, AT3G23040, PLSP1, MEI1, DGR2, AT2G21080, AT3G08810, AT3G05910, AT4G07516, AT5G64950, AT5G65445, ALE2, AT5G15750, AT3G02750, PDLP8, scpl35, AT4G20310, NAC005, AT5G01780, XYL4, AT3G06390, AT3G05980,
IND, AT4G38552, AT1G51440, PGM2, AT5G48750, NADP-ME4, AT3G53490, AT5G13548, AT1G49350, AT4G29310, SHM4, AT5G64450, AT4G22160, AT3G53990, AT4G32640, AT5G02280, AT5G18540, BSK7, AT5G19630, XIB, AT3G57120, AT1G75880, DRS1, GRP23, AT3G52030,
ALC, GCR1, AT3G19560, SCPL12, OFP6, AT2G26680, RBE, AT5G47600, AT2G40400, AT5G17570, AT1G19140, NAC062, AT4G17700, AT3G01690, AT1G53210, GPP1, SPT16, AT2G01410, AT1G70420, AT3G09980, AT4G21300, AT5G41140, FAP3, MORF1, AT1G20823,
AT1G32580, AT3G04525, AT2G47340, ZIP4, AT5G65220, AT5G11970, AT1G72510, D27, AT4G08210, AMT1;2, AT5G06980, SPT, FLA8, AT5G09540, PPC3, ZW18, AT1G80610, STR16, AT1G49230, GOS12, TRXF1, AT4G07967, AT3G25260, GID1A, CLE14,
AT1G70990, AT3G18235, AT3G60980, AT5G57391, EXT3, AT5G11580, mtACP3, AT5G47020, AT4G17800, PGDH, AT3G26930, RAD51B, AT5G59100, ARI8, AT3G48800, AT2G45620, AT4G38900, AT1G12667, AT2G28080, RSH2, AT5G05140, PGSIP3, AT1G20480, AT1G55680, CLE12,
UGT78D1, AT4G27050, CLC-A, AT2G46940, FH6, AT1G34150, AT3G47200, AT1G52710, IPT3, AT1G33530, AT2G23900, GLCAK, RTNLB13, AT2G40116, ARI6, AT5G01380, AT1G77680, TIP4;1, AT2G28510, AT5G16100, AT1G10350, PREP2, LARP1b, AT2G43590, OPT3,
NCED9, AT3G25060, AT1G63310, Cpn60alpha2, AT5G06280, AT1G70640, AT2G48030, PDX1.2, AT1G04445, CYP77B1, SLOMO, AT5G27095, DOX1, PDIL1-3, AT1G73350, AT3G33058, AT2G39805, ERF3, AT3G45245, COR47, AT2G36320, AT5G61280, AT4G14930, AT1G19230, BRG3,
AT2G18560, AT5G03380, AT3G60680, ZIFL1, AT5G65960, AT3G55940, SGT, AT1G67020, AT1G78095, NUDT18, AT3G13980, QKY, AT1G58037, AT5G42405, PUR7, AT3G09630, AT3G45260, AT1G62050, RHA1, AT1G53260, AT1G45170, AT5G15620, PRF3, AT1G17970, FRA8,
SDR3, AT5G16350, CYP96A15, AAP8, CYP708A2, AT3G55780, AT2G10260, ORTHL, ANK1, AT4G08020, AT4G10895, BEH1, ATG8C, NCED3, ARO3, AT1G78840, PRA8, SUVR2, AT5G22100, C/VIF2, GAUT15, AT2G17280, AT3G49970, AT1G54660, EDA11,
ELF7, AT3G52955, AT4G04078, AME3, AT5G61050, AT3G60670, PLA2-BETA, HAI2, IQD16, AT4G08330, GA2OX8, AT5G66816, CYP90D1, AT5G34930, AT4G33310, AT4G16450, AT1G31990, AT3G30834, AT2G24615, AT1G10650, CYP77A5P, AT3G60410, AT1G26660, AT1G65070, NRT1.5,
AT2G13840, AT5G16300, AT3G42800, AKRP, FBA5, AT5G06165, AT5G23610, CRK31, SCN1, AT2G42290, UMAMIT29, AT5G01170, AT2G15017, LTI78, AT1G65950, NAC083, AT3G17920, PSBR, AT1G50954, AT2G05260, AT1G29040, AT2G13180, LTL1, GBF1, AT5G01720,
AT3G23660, AT2G37370, AT1G76640, AT5G55507, AT3G15800, AT1G67035, PRMT11, BHLH32, AT1G06475, ABCG34, AT4G16146, BAP2, TRX5, AT5G19250, AT1G14518, CYP735A2, AT1G20530, COR15B, AT5G18990, AT4G32780, AT2G42900, AT2G26120, MIR169b, AT1G28080, AT3G25870,
AT3G58180, AT1G28650, AT1G20970, MYC2, PERK8, AT3G15280, ADS1, AT3G07570, MAPKKK14, AT2G14840, AT5G24640, AT5G44980, AT5G59250, AT1G31720, AT3G61829, AT2G31410, AT5G47860, AT3G25725, AT3G58330, AT1G13350, LPA1, SNC1, AT1G70270, SYTC, AT5G10410,
AT5G60680, AT4G02820, AT3G15780, AT2G28980, AT5G22200, TED3, AT1G33840, AT2G23755, NAC064, RIC7, AT2G47790, IMD1, AT1G12330, OPT8, AT2G43140, AT1G30350, YCF37, AT2G32315, DOT5, AT5G47550, AT1G17910, KCO5, AT1G51840, AT5G20670, MYB112,
AT1G51870, AT2G33170, AT5G60615, CXE16, AT1G78780, CYP98A3, AT1G02816, AT1G29270, AT3G25720, NRPD7, CYP71B22, ATCHR12, PAB8, AT2G27310, PBS3, AT1G80130, AT5G44570, AT4G11430, AT3G60300, HB30, AT3G11580, AT3G20640, AT1G66220, AT2G25450, AGL77,
MLP328, PERK5, AT3G33570, PGIP1, AT5G41870, AT3G42230, AT3G11210, FER, FRS3, UMAMIT7, AT1G44542, AT5G24820, MLO12, SAUR28, RIN3, AT1G08280, NF-YB13, AT5G54531, AT3G30847, CDC48C, AT5G47050, HD1, AT5G02850, AT3G08920, AT4G29580,
AT5G04970, AT1G27921, AT3G03776, PD1, AT3G03410, AT1G12180, AT5G61890, AT3G07010, AT1G65710, AT3G25700, AT1G01305, AT3G14430, RGF4, AT1G16445, AT1G29195, AT4G19950, bHLH093, ATI1, AT1G55221, AT3G01311, AT2G14990, AT1G28390, AT1G63660, G3Pp1, CLE6,
AT5G16280, AT2G33780, AT3G14395, FAB1D, AT5G66500, AT5G04160, AT1G74410, AT1G32763, FBA1, AAO3, BIA1, AT1G64450, HSL1, AT2G25220, EMB93, AT2G24030, CBL3, AT1G49032, AT5G57700, AT2G22150, AT4G18425, AT1G35560, FUS3, AT1G14590, AT2G31990,
AT1G29380, AT5G19700, BSK4, AT5G62330, PIP2E, AT1G52610, AT5G17780, AT1G28630, AT1G55690, AT5G39785, ACS6, MSH6, AT3G02242, RING1, AT4G39170, RAD51D, TCP8, AT5G55970, UMAMIT30, TAP38, NHL2, AT2G34060, CIA2, AT2G22600, AT1G71828,
GIS2, OSB3, COL5, MTO3, RHS17, UKL2, AT4G04150, AMT1;3, AT4G05523, AT2G16360, IAMT1, EB1B, CIPK15, AT4G31875, AT4G31880, AT2G25697, AT3G52320, AT2G41710, AT3G10080, AT3G61870, AT1G07270, AT5G07030, ACAT2, AT3G52605, SFR2,
AT4G01530, AT4G15120, AT5G15740, CKX5, AT1G31550, AT1G55915, AT3G53600, AT4G07970, AT3G28330, AT1G01130, RDUF2, AT3G13410, RGF6, AT4G14620, APRL4, AT1G01300, AT3G11530, CHX9, AT5G03060, AT1G49390, AT2G18162, AT1G32460, AT3G32043, AT3G47830, AT2G42230,
AT2G48090, PERK14, GH9C2, LARP1c, ABCA5, LRX3, 4CL2, AT3G16840, UGT75B2, NUDX1, AT1G02965, AP2, AT1G78400, AT3G01450, PP2-B15, MAPKKK15, AT4G33070, XTH31, AT1G36060, AT1G14390, KUF1, HAI1, XT2, AT4G38040, AT2G20784,
AT4G31320, AT1G14688, SRF6, AT1G53620, AT3G55470, AT1G05140, YUC1, KEA4, WRKY2, AT1G57610, AT1G31910, AT1G50270, AT3G11150, AT4G08151, AT1G75200, AT4G02010, AT3G44710, SHA, LTP, AT4G29090, AT3G18950, BGLU6, AT5G60990, AT2G40460, REP,
AGL93, NSH3, AT2G45340, MYB119, AT2G45590, AT2G18220, AT1G51310, AT5G48140, AT3G48950, AT3G21295, AT5G11570, AT5G03830, AT3G06840, TAF12, GolS3, AT2G22690, AT1G58170, COS1, SCRL23, PELPK2, PLC1, NIH, AT3G06000, HTA7, ABO5,
LUL1, GA20OX1, AT2G36200, SKIP2, GSTU6, TTL1, AT3G11591, AT5G51920, PH1, PDLP1, PIP5K6, AT5G49320, IQD11, AT3G01572, AT1G63420, AT3G59710, AT3G50376, AT1G20030, HS1, SP1L2, AT3G22560, AT1G49280, AT1G30080, GTE2, AT1G64710,
AT2G27430, AT1G63830, RAV2, RAB28, AT1G76940, AT5G64230, AT1G31220, AT3G25950, JAZ6, AT3G21945, AT2G40130, NRT1.7, AT1G15290, ZFP3, AT1G04778, NRT1.1, EMB2730, AT2G41170, KDTA, AT5G21280, SCAMP2, NRPB9B, ACT1, AMK2, AT5G07870,
AT4G24130, VAP27-2, AT3G21660, AT3G15680, AT1G56670, AT4G38405, CEL5, 4CL8, AT5G37550, AT5G39560, LBD42, AT1G77200, AT5G35605, AT2G37800, PLA2A, RAP2.1, FRB1, DELTA-TIP, PLAT3, AT3G49220, DTX35, CCT1, KEA1, AT1G33510, DCP5-L,
HDA6, AT1G74010, AT5G53260, AGP15, SK13, AT2G37880, AT1G19000, AT1G22540, UGT85A7, AT4G08949, AT4G35240, GATL3, AT3G54366, AT1G64035, AT2G13274, GDPD4, LACS3, AT3G06433, CYP96A5, AT5G58410, CARB, AT4G25170, AT4G01270, AT1G04150, TT5,
AT5G14360, AT3G04140, SDG14, BETA-OHASE 1, AT3G22410, RHON1, AT4G39520, PHS1, UGT78D2, LURE1.2, GLDH, VIM1, AT3G14060, AT5G09760, GRF1, AST56, AT3G21900, AT3G45443, TBL8, PDF1.4, DPE1, JAZ4, AT1G30920, AT3G22121, LARP1a,
AT1G49490, AT5G25990, RAB1C, AGO10, AT2G27240, AT3G02610, AT4G35985, AT1G60380, AT4G09420, OBP4, PGSIP8, AT1G03620, AT3G55420, GBF3, AT2G34020, AT1G32650, NAS4, AT1G52087, AT5G55350, AT1G12064, EMB1895, AT2G16367, PAL4, ATSAC1B, AT4G36370,
AT1G17430, PHR1, NTRC, AT4G28703, AT4G14403, AT1G69100, MIF3, AT1G75900, AT5G02540, ATAF1, AT4G31115, AT1G19970, AT1G03730, AOP3, CYP81F4, ERF110, AT3G45965, SLY2, bZIP2, AT5G03795, AT3G45770, sks12, SULTR3;1, AT2G18690, FBA7,
AT3G04854, AT5G22150, AT2G33760, AT3G53820, GDU6, AT5G11550, PERK12, TBL13, RCD1, AP4.3A, AT4G35025, AT3G28270, AT2G23060, AT3G07440, APO3, AT3G07565, TOE3, AT1G02710, AAP3, AT1G63040, MAN2, C4H, AT3G14480, PPOX, AT1G47655,
RanBPM, AT1G01980, AT3G42718, AT5G14840, AT5G11840, AT1G26880, AT4G11550, TLP1, AT5G28170, PHR2, AT2G15270, AT5G31668, BGLU19, AT5G23850, NHD1, AT5G49138, AT4G19450, RIC2, CYP82G1, AT5G55610, AT2G24130, AT3G49820, AT5G42440, AT3G09440, AT1G56145,
MMZ3, AT5G59140, UPB1, AGP6, AT4G36270, AT1G33900, AT3G56740, AT2G21830, SADHU10-1, AT3G18880, GA2OX6, CYSD2, AT3G16800, AT1G12990, TBL23, AT2G46550, AT2G22790, AT1G72820, PK3, RAP2.6, AT1G76970, AT3G20978, ULT2, AT5G18360, AT3G41979,
TED4, ARF6, AT4G16190, AT3G09385, NRT2:1, AT5G40790, AT2G22730, AT3G20015, AT2G44060, AT1G36406, UDG4, LIG1, SPPL4, AT4G39952, AT3G15200, AT5G60080, AT5G61880, GAUT1, AT2G24696, LCR68, AT2G47895, AT5G57770, SIM, DEP, CRF10,
PAL1, AT1G66990, MIR157a, AT3G61540, CYP72C1, MSI2, LCR4, MGDC, ATCTH, AT5G20600, TLP8, CLA1, AT5G45920, SAT32, OTP86, CAT4, AT5G22850, JMJD5, AT2G39415, AT1G78910, Cpn60beta3, AT3G09850, AT4G32860, AT1G05240, AT5G19730

Transcription factor: AT1G12630
